# HPS1

Organism: Homo sapiens
Source: miEAA, NPInter mature

microRNAs (5):
hsa-miR-93-3p, hsa-miR-423-5p, hsa-miR-331-3p, hsa-miR-3184-3p, hsa-miR-1226-3p
